# nucleoside transport

Organism: Homo sapiens
Source: Gene Ontology annotations
Aspect: biological process
Evidence codes: IDA direct assay; IEA electronic annotation; IMP mutant phenotype; TAS traceable author statement

The directed movement of a nucleoside, a nucleobase linked to either beta-D-ribofuranose (ribonucleoside) or 2-deoxy-beta-D-ribofuranose, (a deoxyribonucleotide), into, out of or within a cell, or between cells, by means of some agent such as a transporter or pore.

Genes annotated directly (4):
- SLC29A1 (solute carrier family 29 member 1 (Augustine blood group)): involved in, IDA PMID:10722669; IDA PMID:10755314; IDA PMID:12527552; IDA PMID:35790189; 3 more
- SLC29A2 (solute carrier family 29 member 2): involved in, IDA PMID:10722669; IDA PMID:12527552; IDA PMID:12590919; IDA PMID:16214850; 3 more
- SLC29A3 (solute carrier family 29 member 3): involved in, IDA PMID:15701636; IMP PMID:19164483; IDA PMID:20595384; IDA PMID:28729424; 1 more
- SLC29A4 (solute carrier family 29 member 4): involved in, IEA

Further genes annotated to more specific terms (4):
SLC25A26 SLC28A1 SLC28A2 SLC28A3

Identifier: GO:0015858
Parent terms: is a nucleobase-containing compound transport; is a carbohydrate derivative transport
Child terms with annotated genes: pyrimidine nucleoside transport (6); adenosine transport (5); inosine transport (4); nucleoside transmembrane transport (8)
